GO term: Toll-like receptor binding
Species: Sus scrofa
Database: Gene Ontology annotations
Description: Binding to a Toll-like protein, a pattern recognition receptor that binds pattern motifs from a variety of microbial sources to initiate an innate immune response.
Identifier: GO:0035325
Synonyms: TLR binding
Parent terms: is a signaling receptor binding
Child terms with annotated genes: Toll-like receptor 4 binding (2); Toll-like receptor 2 binding (4)
Aspect: molecular function
Evidence codes: IBA biological aspect of ancestor; IEA electronic annotation

Genes annotated directly (5):
- TOLLIP (toll interacting protein): enables, IEA
- SYK (spleen associated tyrosine kinase): enables, IEA
- UNC93B1 (unc-93 homolog B1, TLR signaling regulator): enables, IEA; IBA
- TLR2 (toll like receptor 2): enables, IEA
- MYD88 (MYD88 innate immune signal transduction adaptor): enables, IBA; IEA

Further genes annotated to more specific terms (5):
- TIRAP (TIR domain containing adaptor protein)
- TLR10 (toll like receptor 10)
- LY96 (lymphocyte antigen 96)
- TLR6 (toll like receptor 6)
- TLR1 (toll like receptor 1)
